Organism: Canis lupus familiaris
Source: Gene Ontology annotations
Aspect: molecular function
Evidence codes: IBA biological aspect of ancestor; IEA electronic annotation

Genes annotated directly (5):
- ASGR1 (asialoglycoprotein receptor 1): enables, IBA
- ASGR2 (asialoglycoprotein receptor 2): enables, IBA
- CLEC17A (C-type lectin domain containing 17A): enables, IBA; IEA
- COLEC11 (collectin subfamily member 11): enables, IEA
- FUOM: enables, IEA

GO term: fucose binding
Binding to fucose, the pentose 6-deoxygalactose.
Identifier: GO:0042806
Parent terms: is a monosaccharide binding
